Mycobacterium Biosynthetic alanine racemase (MycB alr)
Therapeutic Target Database, successful target

Gene: MycB alr
Synonyms: D-alanine racemase; Alr; Alanine racemase; AlaR
Class: Racemases and epimerases
EC number: EC 5.1.1.1
Function: Catalyzes the interconversion of L-alanine and D- alanine. Overexpression due to a natural mutation in the promoter is responsible for mediating resistance to D-cycloserine (DCS) in mycobacteria.

Drugs by highest clinical status
Approved: Cycloserine (inhibitor)
Investigative: Pyridoxyl-N,O-Cycloserylamide-5-Monophosphate (inhibitor); Propionate (inhibitor); N-(5'-Phosphopyridoxyl)-D-Alanine (inhibitor); Pyridoxyl-Alanine-5-Phosphate (inhibitor); Propanoic Acid (inhibitor); 3-fluorovinylglycine (inhibitor); Pyridoxamine-5'-Phosphate (inhibitor); Lysine Nz-Carboxylic Acid (inhibitor); Acetate Ion (inhibitor)
